Organism: Homo sapiens
Source: Human Phenotype Ontology gene annotations

Genes with this phenotype in their diseases (2):
- LHB (luteinizing hormone subunit beta): hypogonadotropic hypogonadism 23 with or without anosmia (OMIM:228300)
- SLC34A2 (solute carrier family 34 member 2): Pulmonary alveolar microlithiasis (ORPHA:60025, very rare)

Phenotype: Testicular microlithiasis
The deposition of calcium phosphate microliths within the seminiferous tubules.
Identifier: HP:0012215
Parent terms: is a Abnormal testis morphology
